Organism: Homo sapiens
Source: Enrichr library Virus-Host PPI P-HIPSTer 2020
Set type: human proteins that interact, or are predicted to interact, with a virus or viral protein
Resource: http://phipster.org/

Genes (19):
- ATM (ATM serine/threonine kinase)
- STAT1 (signal transducer and activator of transcription 1)
- STAT3 (signal transducer and activator of transcription 3)
- LILRB1 (leukocyte immunoglobulin like receptor B1)
- KIR3DS1 (killer cell immunoglobulin like receptor, three Ig domains and short cytoplasmic tail 1)
- CD8A (CD8 subunit alpha)
- BAG3 (BAG cochaperone 3)
- LILRB2 (leukocyte immunoglobulin like receptor B2)
- ARHGEF4 (Rho guanine nucleotide exchange factor 4)
- SRC (SRC proto-oncogene, non-receptor tyrosine kinase)
- EGFR (epidermal growth factor receptor)
- FN1 (fibronectin 1)
- GRB2 (growth factor receptor bound protein 2)
- VCP (valosin containing protein)
- ARRB2 (arrestin beta 2)
- ESR1 (estrogen receptor 1)
- VCAM1 (vascular cell adhesion molecule 1)
- B2M (beta-2-microglobulin)
- UBC (ubiquitin C)

Gene set: Cercopithecine betaherpesvirus 5 membrane protein UL14 (gene: UL14)
